Gene list: Keratosis Follicularis
Species: Homo sapiens
Database: Enrichr library DisGeNET
Set type: genes associated with a disease
Resource: https://www.disgenet.org

Genes (28):
A2M ACE APOE ATP2A2 ATP2C1 CCHCR1 CNR1 CXCL8 DNAH8 DSP EPHA3 HMOX1 IL6 KRT14 KRT16 PAH PTEN PTGS2 PTH PTPN11 SAT1 SELENBP1 SHBG SMARCA4 SMOC1
TGM3 TGM5 TRPC1
